Typhlonectes natans: curated Gene Ontology annotations
Source: UniProt-GOA
Evidence codes: ISS sequence or structural similarity

mitochondrial inner membrane (cellular component, GO:0005743)
- mt-cyb (Cytochrome b): located in, ISS
